GO term: laminin-221 trimer
Species: Sus scrofa
Database: Gene Ontology annotations
Description: A laminin complex composed of alpha2, beta2 and gamma1 polypeptide chains.
Identifier: GO:0005609
Synonyms: laminin-221 complex; laminin-4 complex
Parent terms: is a laminin trimer
Aspect: cellular component
Evidence codes: IEA electronic annotation

Genes annotated directly (2):
- LAMA2 (laminin subunit alpha 2): part of, IEA
- LAMC1 (laminin subunit gamma 1): part of, IEA
